GO term: ventricular cardiac myofibril assembly
Species: Gallus gallus
Database: Gene Ontology annotations
Description: The process whose specific outcome is the progression of the ventricular cardiac myofibril over time, from its formation to the mature structure. A cardiac myofibril is a myofibril specific to cardiac muscle cells.
Identifier: GO:0055005
Synonyms: ventricular heart myofibril development
Parent terms: is a cardiac myofibril assembly; part of ventricular cardiac muscle cell development
Aspect: biological process
Evidence codes: IEA electronic annotation

Genes annotated directly (1):
- PROX1 (prospero homeobox 1): involved in, IEA
